# Benign multicystic peritoneal mesothelioma

Organism: Homo sapiens
Source: Enrichr library Rare Diseases AutoRIF ARCHS4 Predictions
Set type: genes associated with a disease
Resource: https://amp.pharm.mssm.edu/geneshot/

Genes (200):
GPT, NME2, LGALS4, PPP1R14D, AXIN1, TUBB4B, FUT3, PPP1R14B, GNA11, FADS3, SURF4, CA4, TMED9, NXPE4, SMG5, VCP, TTC31, PHB1, CANT1, DHRS11, ITM2C, AOC1, EIF3B, HEPH, SLC26A2,
PES1, INF2, RPSAP45, SLC25A10, HNF4A, POLRMT, LRRC59, INTS1, APH1A, EIF5A, PLCB3, ENTPD8, MYH14, FXYD3, SDCBP2, GMDS, CDX1, TRAF7, TSPAN8, GOLM2, EPCAM, CLUH, SLC9A3, ATP8B1, ACTN4,
AHCY, LONP1, MLEC, MTMR11, EIF4G1, MUC2, LMNB2, TUFM, PHGR1, AQP8, KRT20, GPX2, LYPD8, SLC44A4, CAPN5, GPS1, ELF3, MUC13, ATAD3A, KIAA2013, CD320, CLCA1, TMEM141, SPINT2, FAM86KP,
ARHGEF16, KLF5, PCYT2, DPP3, AKT1S1, ZMYND19, UBQLN4P1, MST1R, RBM42, SENP3, MS4A12, BSG, HNRNPL, FABP1, LSR, FAM3D, ARHGEF5, CDH17, IGHA2, DSG2, CEP170B, TPRN, MYO1D, CBLC, ST14,
TJP3, SLC26A3, FBXL19, CLDN7, UBE2S, DDX54, ALYREF, CES2, NR2F6, GIPC1, NHERF4, CCL15-CCL14, MOGS, ICMT, MGAT4B, FBXL6, TTLL12, USH1C, TFF3, ST6GALNAC1, NOC2L, SLC25A1, TOMM40, ADRM1, ADH1C,
GPA33, TSPAN1, BAIAP2L1, ETHE1, AURKAIP1, PTBP1, MYBBP1A, RBM22P2, TRIM28, MVP, HDAC1, HSD11B2, MISP, ESRRA, PRR15, PRPF19, SUCLG2, NCLN, SLC4A2, PTGES2, GUCY2C, ISOC2, DNM2, TMEM54, DUS1L,
PTPRH, RP11-37J13.1, UBE2M, MAZ, CLCA4, VARS1, CEACAM1, TMEM250, ISX, CLRN3, GAL, ZG16, TST, RPUSD1, SLC39A1, PLS1, TMEM238L, PRELID1, DDOST, EPS8L3, RETNLB, CDX2, MYBL2, GDPGP1, GPR15LG,
NR1I2, THOP1, HDHD3, CDC42EP5, PRSS8, PMPCAP1, NELFB, ASS1, PRR15L, B3GNT3, KHSRP, TRIM31, RRBP1, TRIM15, PIGR, PDIA4, SLC27A4, FCGBP, U2AF2, MRPL12, CAPN15, CGN, REG4, GCN1, NXPE1
